Set: HP_OPEN_BITE
Species: Homo sapiens
Database: MSigDB 2026.2.Hs, Human Phenotype Ontology
Description: Open bite. Visible space between the dental arches in occlusion. [PMID:19125428]
Exact source: HP:0010807

Members (64):
RAI1, TMEM270, FZD2, KCNH1, DVL3, POLR1B, TBL2, DNAJC30, GNAI3, EIF4H, METTL27, FGFR2, ELN, MMP20, PRKAR1A, STX1A, BAZ1B, ARSK, TWIST1, ATP6V1B2, NCF1, GTF2I, SOBP, NOTCH2, LIMK1,
ROR2, BMP2, MAP2K2, VPS37D, GTF2IRD1, BRAF, KLK4, ADAMTS2, AMELX, DVL1, CLIP2, GTF2IRD2, CUL4B, FGFR3, RUNX2, HNRNPK, FKBP6, RFC2, FAM20A, DSPP, GPR68, TCOF1, KCNN3, POLR1C, KRAS,
SACK1H, OFD1, ENAM, POLR1D, HNRNPH1, BUD23, PTEN, ITGB6, RELT, OCRL, WNT5A, NXN, PDE4D, MAP2K1
